GO term: response to UV
Species: Macaca mulatta
Database: Gene Ontology annotations
Description: Any process that results in a change in state or activity of a cell or an organism (in terms of movement, secretion, enzyme production, gene expression, etc.) as a result of an ultraviolet radiation (UV light) stimulus. Ultraviolet radiation is electromagnetic radiation with a wavelength in the range of 10 to 380 nanometers.
Identifier: GO:0009411
Synonyms: response to ultraviolet light stimulus; response to ultraviolet radiation stimulus; response to UV light stimulus; response to UV radiation stimulus
Parent terms: is a response to light stimulus
Child terms with annotated genes: detection of UV (1); UV protection (5); response to UV-B (17); response to UV-C (6); cellular response to UV (66); response to UV-A (13)
Aspect: biological process
Evidence codes: IBA biological aspect of ancestor; IEA electronic annotation

Genes annotated directly (2):
- PRIMPOL (primase and DNA directed polymerase): involved in, IBA; IEA
- UVSSA (UV stimulated scaffold protein A): involved in, IBA; IEA

Genes annotated directly: involved in, IEA (24):
- ERCC3 (ERCC excision repair 3, TFIIH core complex helicase subunit)
- CASP9 (caspase 9)
- TP53I13 (tumor protein p53 inducible protein 13)
- UBE2A (ubiquitin conjugating enzyme E2 A)
- ERCC8 (ERCC excision repair 8, CSA ubiquitin ligase complex subunit)
- ZRANB3 (zinc finger RANBP2-type containing 3)
- TRIM32 (tripartite motif containing 32)
- CCAR2 (cell cycle and apoptosis regulator 2)
- ERCC5 (ERCC excision repair 5, endonuclease)
- PCLAF (PCNA clamp associated factor)
- ELANE (elastase, neutrophil expressed)
- CDKN2D (cyclin dependent kinase inhibitor 2D)
- SPRTN (SprT-like N-terminal domain)
- USP1 (ubiquitin specific peptidase 1)
- BRSK1 (BR serine/threonine kinase 1)
- USF1 (upstream transcription factor 1)
- TP53 (tumor protein p53)
- MEN1 (menin 1)
- SIRT6 (sirtuin 6)
- DTL (denticleless E3 ubiquitin protein ligase homolog)
- UBE2B (ubiquitin conjugating enzyme E2 B)
- ERCC4 (ERCC excision repair 4, endonuclease catalytic subunit)
- MAP4K3 (mitogen-activated protein kinase kinase kinase kinase 3)
- PRKAA1 (protein kinase AMP-activated catalytic subunit alpha 1)

Further genes annotated to more specific terms (78):
- A0A1I7Q488
- ACTR5 (actin related protein 5)
- AKT1 (AKT serine/threonine kinase 1)
- ALDH3A1 (aldehyde dehydrogenase 3 family member A1)
- ATR (ATR serine/threonine kinase)
- AURKB (aurora kinase B)
- BAK1 (BCL2 antagonist/killer 1)
- BCL3 (BCL3 transcription coactivator)
- CAT (catalase)
- CCND1 (cyclin D1)
- CDKN1A (cyclin dependent kinase inhibitor 1A)
- CERS1 (ceramide synthase 1)
- CRIP1 (cysteine rich protein 1)
- CUL4A (cullin 4A)
- CUL4B (cullin 4B)
- DCUN1D3 (defective in cullin neddylation 1 domain containing 3)
- DDB1 (damage specific DNA binding protein 1)
- DDB2 (damage specific DNA binding protein 2)
- DHX36 (DEAH-box helicase 36)
- DSG1 (desmoglein 1)
- EGFR (epidermal growth factor receptor)
- EIF2S1 (eukaryotic translation initiation factor 2 subunit alpha)
- ERCC1 (ERCC excision repair 1, endonuclease non-catalytic subunit)
- GPX1 (glutathione peroxidase 1)
- HYAL1 (hyaluronidase 1)
- HYAL2 (hyaluronidase 2)
- HYAL3 (hyaluronidase 3)
- IL12A (interleukin 12A)
- IL12B (interleukin 12B)
- INO80 (INO80 complex ATPase subunit)
- IVL (involucrin)
- LOC114675515
- MAP3K20 (mitogen-activated protein kinase kinase kinase 20)
- MAP3K4 (mitogen-activated protein kinase kinase kinase 4)
- MAPK11 (mitogen-activated protein kinase 11)
- MAPK13 (mitogen-activated protein kinase 13)
- MAPK14 (mitogen-activated protein kinase 14)
- METTL3 (methyltransferase 3, N6-adenosine-methyltransferase complex catalytic subunit)
- MFAP4 (microfibril associated protein 4)
- MME (membrane metalloendopeptidase)
- MMP1 (matrix metallopeptidase 1)
- MMP2 (matrix metallopeptidase 2)
- MMP3 (matrix metallopeptidase 3)
- MMP9 (matrix metallopeptidase 9)
- MYC (MYC proto-oncogene, bHLH transcription factor)
- N4BP1 (NEDD4 binding protein 1)
- NEDD4 (NEDD4 E3 ubiquitin protein ligase)
- NLRP1 (NLR family pyrin domain containing 1)
- NOC2L (NOC2 like nucleolar associated transcriptional repressor)
- NPM1 (nucleophosmin 1)
- OPN1SW (opsin 1, short wave sensitive)
- OPN3 (opsin 3)
- OPN5 (opsin 5)
- PARP1 (poly(ADP-ribose) polymerase 1)
- POLD3 (DNA polymerase delta 3, accessory subunit)
- POLH (DNA polymerase eta)
- POLK (DNA polymerase kappa)
- PRKCD (protein kinase C delta)
- PTPRK (protein tyrosine phosphatase receptor type K)
- RBX1 (ring-box 1)
- RELA (RELA proto-oncogene, NF-kB subunit)
- RHBDD1 (rhomboid domain containing 1)
- RHNO1 (RAD9-HUS1-RAD1 interacting nuclear orphan 1)
- RPL26 (ribosomal protein L26)
- RUVBL2 (RuvB like AAA ATPase 2)
- SDE2 (SDE2 telomere maintenance homolog)
- SIRT1 (sirtuin 1)
- SMPD1 (sphingomyelin phosphodiesterase 1)
- STK11 (serine/threonine kinase 11)
- TAF1 (TATA-box binding protein associated factor 1)
- TIMP1 (TIMP metallopeptidase inhibitor 1)
- TMEM161A (transmembrane protein 161A)
- TRIAP1 (TP53 regulated inhibitor of apoptosis 1)
- WRN (WRN RecQ like helicase)
- XPA (XPA, DNA damage recognition and repair factor)
- XPC (XPC complex subunit, DNA damage recognition and repair factor)
- YY1 (YY1 transcription factor)
- ZBTB1 (zinc finger and BTB domain containing 1)
